phospholipid-hydroperoxide glutathione peroxidase activity
Sus scrofa, Gene Ontology annotations

Catalysis of the reaction: a hydroperoxy polyunsaturated fatty acid + 2 glutathione = a hydroxy polyunsaturated fatty acid + glutathione disulfide + H2O.

Identifier: GO:0047066
Parent terms: is a peroxidase activity
Aspect: molecular function
Evidence codes: EXP inferred from experiment; IBA biological aspect of ancestor; IDA direct assay; IEA electronic annotation; ISS sequence or structural similarity

Genes annotated directly (4):
- GPX1 (glutathione peroxidase 1): enables, IEA; ISS
- GPX2 (glutathione peroxidase 2): enables, IEA
- GPX4 (glutathione peroxidase 4): enables, IDA PMID:2386798; EXP PMID:3978121; IDA PMID:8135530; EXP PMID:8617728; 2 more
- GSTA1 (glutathione S-transferase alpha 1): enables, IEA
